Organism: Homo sapiens
Source: Enrichr library Elsevier Pathway Collection
Set type: genes taking part in a curated pathway
Resource: http://www.transgene.ru/disease-pathways/

Genes (10):
STAT3, JAK2, IFNGR2, JAK1, IFNG, STAT5A, STAT1, ARRB1, IFNGR1, PTPN2

Gene set: IFNG -> ARRB1/STAT1 Signaling
